# primary failure of tooth eruption

Organism: Homo sapiens
Source: GenCC gene-disease validity submissions

Genes (1):
- PTH1R (parathyroid hormone 1 receptor): strong (autosomal dominant, Labcorp Genetics (formerly Invitae)) PMID:2405897 PMID:19061984; supportive (autosomal dominant, Orphanet) PMID:19061984 PMID:20830195; definitive (autosomal dominant, G2P) PMID:19061984; strong (autosomal dominant, PanelApp Australia) PMID:7701349 PMID:8855805

Identifier: MONDO:0007434
